copper chaperone activity (GO:0016531)
Homo sapiens, miEAA, GO Annotations indirect mature

microRNAs (44):
- hsa-let-7b-5p
- hsa-miR-1207-3p
- hsa-miR-1284
- hsa-miR-137-3p
- hsa-miR-16-5p
- hsa-miR-183-3p
- hsa-miR-186-5p
- hsa-miR-1909-3p
- hsa-miR-25-3p
- hsa-miR-30a-3p
- hsa-miR-30a-5p
- hsa-miR-30d-3p
- hsa-miR-30e-3p
- hsa-miR-3144-3p
- hsa-miR-32-5p
- hsa-miR-335-3p
- hsa-miR-3614-5p
- hsa-miR-363-3p
- hsa-miR-367-3p
- hsa-miR-3680-5p
- hsa-miR-4251
- hsa-miR-4427
- hsa-miR-4476
- hsa-miR-4533
- hsa-miR-4635
- hsa-miR-4680-3p
- hsa-miR-4764-3p
- hsa-miR-5187-3p
- hsa-miR-539-5p
- hsa-miR-570-3p
- hsa-miR-6132
- hsa-miR-622
- hsa-miR-6500-3p
- hsa-miR-6511b-5p
- hsa-miR-6722-3p
- hsa-miR-6750-3p
- hsa-miR-6782-3p
- hsa-miR-6811-5p
- hsa-miR-6836-5p
- hsa-miR-6876-5p
- hsa-miR-875-5p
- hsa-miR-92a-3p
- hsa-miR-92b-3p
- hsa-miR-9500
